MPO Gene-Phenotype Associations
Organism: Mus musculus (genes given as human orthologs)
Source: Harmonizome
observed phenotypes of transgenic mice collected from mouse phenotyping studies

CHD7, CHRD, EYA4, FBXO11, PGAP1, RPL38 (abnormal auditory tube; anomaly in the tube connecting the tympanic cavity and the nasopharynx that allows equalization of pressure between the tympanic cavity and the environment (Mammalian Phenotype Ontology, MP_0003330))
NKX2-5, SP4 (abnormal purkinje fiber morphology; any structural anomaly in the cardiac muscle fibers composing the terminal portion of the heart conduction system located in the ventricle (Mammalian Phenotype Ontology, MP_0004124))
TGFA (decreased guard hair length; reduction in the length of the long, straight truncal hairs that contain two air cells in the medulla (Mammalian Phenotype Ontology, MP_0009272))
ANGPTL3, ANGPTL4 (increased lipoprotein lipase activity; greater ability to catalyze the reaction: triacylglycerol + H2O = diacylglycerol + a carboxylate (Mammalian Phenotype Ontology, MP_0011578))
FOXC1, PXDN, TGFA (absent anterior chamber; absence of the space in the eye, filled with aqueous humor, and bounded anteriorly by the cornea and a small portion of the sclera and posteriorly by a small portion of the ciliary body, the iris, and part of the crystalline lens (Mammalian Phenotype Ontology, MP_0010709))
BCL2, CPB2, FAM20C, PDSS2, RRM2B, WT1 (abnormal glomerular capsule parietal layer morphology; any structural anomaly of the outer layer of the glomerular capsule composed of a single layer of simple squamous epithelium (Mammalian Phenotype Ontology, MP_0011498))
CTNNB1 (small brachial lymph nodes; reduced size of the lymph nodes located along the brachial vein that receive drainage from most of the free upper limb and send efferent vessels to the central axillary lymph nodes (Mammalian Phenotype Ontology, MP_0009629))
CLDN11 (absent strial basal cell tight junctions; absence of tight junctions from the basal cell layer of stria vascularis, resulting in destruction of the paracellular barrier between basal cells; loss of basal cell tight junctions renders the intrastrial space open to perilymph and abolishes its electrical isolation (Mammalian Phenotype Ontology, MP_0004464))
LAMC1, NODAL, WNT3 (absent visceral yolk sac; absence of the extraembryonic tissue membrane, formed from the visceral endoderm and the extraembryonic mesoderm, which is located ventral to the embryonic disc and is connected to the presumptive midgut of the embryo (Mammalian Phenotype Ontology, MP_0011206))
DCLRE1A (increased ovarian teratoma incidence)
EGR2, KLF10, LRP5, P2RX7, RUNX2 (decreased diameter of tibia; reduced width of the cross-sectional distance that extends from one lateral edge of the tibia, through its center and to the opposite lateral edge (Mammalian Phenotype Ontology, MP_0008156))
ABCA1, CCKAR, NR0B2 (increased intestinal cholesterol absorption; augmented ability of the body to take up cholesterol into the blood by absorption from the small intestine (Mammalian Phenotype Ontology, MP_0002646))
ERRFI1, GPR4, NKX2-8, ROBO1, THBS1 (bronchial epithelial hyperplasia; increased numbers of cells lining the inner surfaces of the bronchi (Mammalian Phenotype Ontology, MP_0005488))
MAGEL2 (late onset of menarche; the onset of menstrual cycles occurs at a later age than normal (Mammalian Phenotype Ontology, MP_0003377))
CCKAR (abnormal small intestinal transit time; increase or decrease in the time it takes for a bolus of material to pass through the small intestine (Mammalian Phenotype Ontology, MP_0006002))
SLC6A3 (pituitary intermediate lobe hypoplasia; underdevelopment or reduced size, usually due to a reduced cell number, of the thin boundary between the adenohypophysis and neurohypophysis of the pituitary that produces melanocyte stimulating hormone (MSH); this area is small or absent in mammalian adults (Mammalian Phenotype Ontology, MP_0008369))
ZIC3 (absent hyoid bone greater horns; absence of the larger and more lateral of the paired processes on either side of the hyoid bone (Mammalian Phenotype Ontology, MP_0009916))
COL14A1, COL1A2, COMP, FMOD (decreased tendon stiffness; reduced ability of tendon to maintain tensile strength and load (Mammalian Phenotype Ontology, MP_0003098))
ASL, IGF1R, RAF1, RELA (small hair follicles; reduced size of the invagination of the epidermis from which the hair shaft develops (Mammalian Phenotype Ontology, MP_0000380))
KIF14 (ectopic cerebral cortex pyramidal cells; the cerebral cortex pyramidal cell body resides in places other than the pyramidal cell layer of the cerebral cortex (Mammalian Phenotype Ontology, MP_0010012))
MYF5, MYF6, OTX2, PITX2 (abnormal extraocular muscle morphology; any structural anomaly of any of the striated muscles that move the eye and include: superior rectus, inferior rectus, medial rectus, lateral rectus, superior oblique, inferior oblique, retractor bulbi (Mammalian Phenotype Ontology, MP_0005247))
SELL (small popliteal lymph nodes; reduced size of the lymph nodes which drain the legs (Mammalian Phenotype Ontology, MP_0009636))
COL1A1, COL1A2, CSF1R, IGF2 (abnormal compact bone lamellar structure; any structural anomaly of the concentric layers of calcified matrix interspersed with osteocytes lodged in lacunae between the lamellae that comprise the cylindrical osteons (Mammalian Phenotype Ontology, MP_0010970))
FFAR3, MAGED1, PIRT (abnormal sympathetic neuron physiology; any functional anomaly of any of the neurons of the part of the autonomic nervous system that innervates smooth muscle, cardiac muscle and glands and mediates the body's response to stressful situations (Mammalian Phenotype Ontology, MP_0009253))
ERBB3, TP53, ZNF423 (absent cerebellum vermis; missing narrow middle zone between the two hemispheres of the cerebellum (Mammalian Phenotype Ontology, MP_0000865))
FOS, LGALS3, MUC5B, PCTP, SLC29A3 (increased macrophage apoptosis; greater incidence of cell death in macrophages (Mammalian Phenotype Ontology, MP_0011080))
ABCA1, ABCG5, ABCG8 (abnormal circulating plant sterol level; anomaly in the amount of phytosterols in the blood; commonly ingested phytosterols include beta-sitosterol, campesterol, and stigmasterol (Mammalian Phenotype Ontology, MP_0010075))
BACH1, BNIP3, MAPK8, MAPK9, MAPKAPK2, PTPN11 (decreased cardiomyocyte apoptosis; decrease in the number of cardiac muscle cells undergoing programmed cell death (Mammalian Phenotype Ontology, MP_0003223))
MET (increased myoepithelioma incidence; greater than the expected occurrence of a benign tumor of myoepithelial cells, occurring in a specific population in a given time period (Mammalian Phenotype Ontology, MP_0012043))
CCR5, MIR122 (abnormal ito cell morphology; any structural anomaly of the fat-storing cells that line the hepatic sinusoids (Mammalian Phenotype Ontology, MP_0008990))
